Set: SARS Perturbation 70 Down Genes from GEN3VA Mouse Lung; Accession: GSE68820 Platform: GPL7202 Entry 3
Species: Mus musculus
Database: Enrichr library COVID-19 Related Gene Sets 2021
Study: GSE68820
Set type: gene sets from coronavirus studies: infection signatures, host interactors and screen hits
Resource: https://maayanlab.cloud/covid19/

Genes (63):
Aass, Acoxl, Aknad1, Alas2, Asgr1, Axin2, Bex1, Cacna1g, Ccl17, Cd207, Cdh16, Cdk5rap1, Chrdl1, Chrm2, Clec12b, Cnpy1, Cpne5, Cst8, CST9L, CYP2F1, CYP4F8, Dact2, Emilin3, EPPIN-WFDC6, Fabp1,
Fmo3, Gdpd2, Gnal, Gria1, Hbb, HBG2, Hepacam2, Hmgcs2, Igfbp6, Lgi3, Ltbp4, Lyzl4, Mesp1, Mogat1, Neurog1, Nr5a1, Nrn1, Or4c12, Paqr9, Pla2g5, Pon1, Ramp1, Rnase4, S100g, Sack1b,
Scgb3a1, Sftpb, Slc32a1, Slc4a1, Smim23, Snca, Snx22, Spaca7, Ston1, Tgm4, Trim10, Upk2, Wnt10b
